# LINC02064

Organism: Homo sapiens
Source: Enrichr library lncHUB lncRNA Co-Expression
Set type: genes whose expression correlates most with the named gene across public RNA-seq samples
Resource: https://amp.pharm.mssm.edu/lnchub/

Genes (100):
- TTL (tubulin tyrosine ligase)
- TP53TG3E (TP53 target 3 family member E)
- CST8 (cystatin 8)
- GOLGA8F (golgin A8 family member F)
- TP53TG3D (TP53 target 3D)
- OR9Q1 (olfactory receptor family 9 subfamily Q member 1)
- RLBP1 (retinaldehyde binding protein 1)
- TRIM75 (tripartite motif containing 75)
- EFCAB9 (EF-hand calcium binding domain 9)
- DEFB118 (defensin beta 118)
- TP53TG3F (TP53 target 3 family member F)
- FARP2 (FERM, ARH/RhoGEF and pleckstrin domain protein 2)
- MAMDC2 (MAM domain containing 2)
- PCDHB1 (protocadherin beta 1)
- OR5W2 (olfactory receptor family 5 subfamily W member 2)
- SLC35G3 (solute carrier family 35 member G3)
- HAPLN1 (hyaluronan and proteoglycan link protein 1)
- FAM78B (family with sequence similarity 78 member B)
- OR5A1 (olfactory receptor family 5 subfamily A member 1)
- OR10K1 (olfactory receptor family 10 subfamily K member 1)
- RHD (Rh blood group D antigen)
- TP53TG3C (TP53 target 3C)
- OR5J2 (olfactory receptor family 5 subfamily J member 2)
- SPMIP7 (sperm microtubule inner protein 7)
- SLC19A4P (solute carrier family 19 member 4, pseudogene)
- OTOA (otoancorin)
- ENTHD1 (ENTH domain containing 1)
- ASB18 (ankyrin repeat and SOCS box containing 18)
- BFSP1 (beaded filament structural protein 1)
- PSMA8 (proteasome 20S subunit alpha 8)
- VPS33B (VPS33B late endosome and lysosome associated)
- LOXL4 (lysyl oxidase like 4)
- TNFRSF17 (TNF receptor superfamily member 17)
- DEFB105A (defensin beta 105A)
- HPS4 (HPS4 biogenesis of lysosomal organelles complex 3 subunit 2)
- CAMP (cathelicidin antimicrobial peptide)
- DEPDC4 (DEP domain containing 4)
- MIA (MIA SH3 domain containing)
- GOLGA6A (golgin A6 family member A)
- WDR46 (WD repeat domain 46)
- SHOX (SHOX homeobox)
- CAPN3 (calpain 3)
- FAM221B (family with sequence similarity 221 member B)
- IFNA17 (interferon alpha 17)
- PACSIN2 (protein kinase C and casein kinase substrate in neurons 2)
- LYPD4 (LY6/PLAUR domain containing 4)
- LRGUK (leucine rich repeats and guanylate kinase domain containing)
- CDK2 (cyclin dependent kinase 2)
- PRKG2 (protein kinase cGMP-dependent 2)
- PMEL (premelanosome protein)
- VCY1B (variable charge Y-linked 1B)
- ITGA10 (integrin subunit alpha 10)
- SLC24A5 (solute carrier family 24 member 5)
- SLC35G4 (solute carrier family 35 member G4)
- OR4K2 (olfactory receptor family 4 subfamily K member 2)
- FGF23 (fibroblast growth factor 23)
- DAOA (D-amino acid oxidase activator)
- SLC5A4 (solute carrier family 5 member 4)
- VCY (variable charge Y-linked)
- OR5AP2 (olfactory receptor family 5 subfamily AP member 2)
- TP53TG3 (TP53 target 3)
- ANGPTL7 (angiopoietin like 7)
- GLT6D1 (glycosyltransferase 6 domain containing 1)
- GOLGA6B (golgin A6 family member B)
- ST3GAL6 (ST3 beta-galactoside alpha-2,3-sialyltransferase 6)
- OR6S1 (olfactory receptor family 6 subfamily S member 1)
- PLOD3 (procollagen-lysine,2-oxoglutarate 5-dioxygenase 3)
- MYEF2 (myelin expression factor 2)
- FMN1 (formin 1)
- KIR3DX1 (killer cell immunoglobulin like receptor, three Ig domains X1 (pseudogene))
- GOLGA6C (golgin A6 family member C)
- TMEM225 (transmembrane protein 225)
- SHC4 (SHC adaptor protein 4)
- PROP1 (PROP paired-like homeobox 1)
- CATSPER4 (cation channel sperm associated 4)
- SLC35G5 (solute carrier family 35 member G5)
- LILRA4 (leukocyte immunoglobulin like receptor A4)
- GOLGA8G (golgin A8 family member G)
- NLRP11 (NLR family pyrin domain containing 11)
- TAAR5 (trace amine associated receptor 5)
- FMOD (fibromodulin)
- TEX54 (testis expressed 54)
- SEC14L3 (SEC14 like lipid binding 3)
- IFNW1 (interferon omega 1)
- CTXND1 (cortexin domain containing 1)
- TP53TG3B (TP53 target 3B)
- CYLC2 (cylicin 2)
- MAGEC1 (MAGE family member C1)
- SPATA3 (spermatogenesis associated 3)
- CBLL2 (Cbl proto-oncogene like 2)
- GJD4 (gap junction protein delta 4)
- MITF (melanocyte inducing transcription factor)
- PRSS37 (serine protease 37)
- OR2B3 (olfactory receptor family 2 subfamily B member 3)
- GOLGA6D (golgin A6 family member D)
- NFILZ (NFIL3 like basic leucine zipper)
- DKKL1 (dickkopf like acrosomal protein 1)
- MIA-RAB4B (MIA-RAB4B readthrough (NMD candidate))
- PLA1A (phospholipase A1 member A)
- CRX (cone-rod homeobox)
